Organism: Homo sapiens
Source: Enrichr library Achilles fitness
Set type: genes whose shRNA knockdown changes the fitness of a cancer cell line more than in other lines
Resource: http://www.broadinstitute.org/achilles

Fitness increased (78):
ABAT, AFF1, AGTRAP, AKT2, ARG2, ARHGAP15, ARNT, BAZ2B, BBX, BST1, CAD, CDKL3, CEACAM1, CHML, CHRNA4, CHRNB2, CIB3, CIC, CYP2R1, DBH, DLG2, DTX3L, EDN1, EFEMP1, EGFL6,
ENPP5, EP300, EPB41, ETV6, GATM, GIT2, GTF2I, GTSE1, HIBADH, HOXB8, HSPA14, HTR2B, IL1RAP, IVNS1ABP, KRT6A, LPAR4, MAPT, MFHAS1, MIF, MKRN1, MTFMT, NDUFS1, OR1G1, OR3A2, OR51F2,
PA2G4, PDE4DIP, PDE6G, PDS5B, PIP5KL1, PITPNM1, PLAAT1, PPP2R3A, PRAG1, PTBP3, RAB6B, RANBP9, RASGRP3, RNASE8, SLC37A2, SRSF2, SRY, ST8SIA2, STEAP3, SULF1, TBX21, TDRD9, TRIM49, TRIM60, TUBB,
YBX1, ZNF362, ZNF619

Fitness decreased (240):
VPS28 H1-7 TRPM5 MYL12B INHBA KIR2DS4 SNRPF PEX5 APOC3 POLD1 RHOG CLNS1A FECH HOXA9 RAN SF3B3 MYCBP2 DHX8 TSC1 MYL12A P2RY11 NAA38 EXOSC8 TXN SPOCK3
STX4 UTP4 RPS25 RNPS1 ZNF211 MRPS16 RBMX PPP1R12A PCSK4 WNT2B POLR2F RPS12 MAP3K8 MED1 PSMC4 SOX9 RNF138 POLR2J2 EIF2S2 USP34 PSMD8 CASP8AP2 NDUFB2 SHOX2 HTR6
POLR2J4 DNM1P46 POLR1F SCN2A KIF5A BCAS2 EBNA1BP2 SRP19 BIRC5 LUC7L CCL25 CTNNB1 NSMCE1 PSMA2 COPB2 URI1 MCM2 COPE ZNF573 CHERP USP5 SRSF7 POLR2G SON POLR2J3
KRTAP23-1 CCNK RABEP1 TFRC RARS1 RAB33A EIF5A MTMR14 OGT CDCA8 POLR2C CSE1L PPP1CB PAX9 CCT2 CTR9 ATP6V1B2 TUBB4A NUP214 IARS2 TOPBP1 HNF1B RPN1 NCOA4 ADSL
WWTR1 ANAPC5 LSM2 ZNF560 SEC24C DUS1L RFC2 FBXL20 NAA15 GPN3 PRPF6 RABGGTA ERCC2 RAP1GDS1 NCBP2 LARS1 MED28 SBNO1 PPAN-P2RY11 SEM1 EIF4G1 DHX38 ISCU RYR2 PSMA7
EIF2B5 CIB2 SMC2 SULT1C4 PAFAH1B1 RYK MYH9 THBS1 RBM22 SYT13 PRPF38A SLC10A4 PCDHA11 CKAP5 AP2S1 NRF1 PSMB6 UROD EPRS1 FN3K SLC12A1 POU5F1B PSMB1 PIK3CA BCLAF1
WDR18 SMC1A COPA PSMD11 MATR3 HAUS1 DHPS PABPN1 GTF2F1 PSMC5 ALG5 BUB1B RBBP6 LEO1 NUP205 IKZF2 CTNNBL1 PPIE H3C11 GTF3A PSMD3 POLR2J JUNB MED14 TMED2
ATF4 DOCK5 GRIA2 SRP9 PRP4K HNRNPK GAK GSTP1 PSMC2 RPAP1 LSM6 ABCB7 WBP11 CENPN SNRPB HPGDS BRAP RBMXL1 EHMT1 PSMD2 SLC7A1 UFC1 ZNF791 LOC731605 PGD
FERMT1 INSM2 CCT5 EIF5AL1 PEDS1 EIF2B3 POLR2B ZC3H18 CENPA NUP54 HSPE1-MOB4 MGAT2 MKX INMT MED9 CDK9 NUTF2 RAB10 UBC UGT1A1 NFRKB IK POU5F1 SRRT SYT11
SNRPB2 TFG PSMD12 MAD2L1 BAZ1A TMEM130 KAT8 ELP3 NUP155 PSMA4 RPP40 SRSF3 U2SURP RUVBL1 NAA10

Gene set: PANC0813-pancreas
